Organism: Homo sapiens
Source: Harmonizome dataset GO Cellular Component Annotations 2015
Set type: cellular component

Genes (20):
- BCCIP (BRCA2 and CDKN1A interacting protein)
- CCND1 (cyclin D1)
- CCND2 (cyclin D2)
- CCND3 (cyclin D3)
- CCNE1 (cyclin E1)
- CCNH (cyclin H)
- CCNK (cyclin K)
- CCNY (cyclin Y)
- CDK12 (cyclin dependent kinase 12)
- CDK13 (cyclin dependent kinase 13)
- CDK14 (cyclin dependent kinase 14)
- CDK2 (cyclin dependent kinase 2)
- CDK4 (cyclin dependent kinase 4)
- CDK6 (cyclin dependent kinase 6)
- CDKN1A (cyclin dependent kinase inhibitor 1A)
- ERCC2 (ERCC excision repair 2, TFIIH core complex helicase subunit)
- HOXC10 (homeobox C10)
- HSPD1 (heat shock protein family D (Hsp60) member 1)
- KDM5A (lysine demethylase 5A)
- PUF60 (poly(U) binding splicing factor 60)

Set: cyclin-dependent protein kinase holoenzyme complex
Cyclin-dependent protein kinases (CDKs) are enzyme complexes that contain a kinase catalytic subunit associated with a regulatory cyclin partner. (Gene Ontology, GO_0000307)
Link: http://amigo.geneontology.org/amigo/term/GO:0000307
